# positive regulation of mitotic nuclear division

Organism: Danio rerio
Source: Gene Ontology annotations
Aspect: biological process
Evidence codes: IBA biological aspect of ancestor

Any process that activates or increases the frequency, rate or extent of mitosis.

Genes annotated directly (3):
- btc (betacellulin, epidermal growth factor family member): involved in, IBA
- tgfa (transforming growth factor, alpha): involved in, IBA
- epgn (epithelial mitogen homolog (mouse)): involved in, IBA

Further genes annotated to more specific terms (2):
anapc7, anapc5

Identifier: GO:0045840
Synonyms: positive regulation of mitosis; up regulation of mitosis; up-regulation of mitosis; upregulation of mitosis
Parent terms: is a regulation of mitotic nuclear division; is a positive regulation of nuclear division; is a positive regulation of cell cycle process
Regulates: positively regulates mitotic nuclear division
Child terms with annotated genes: positive regulation of mitotic metaphase/anaphase transition (2)
